# mitochondrial transport: normal

Organism: Saccharomyces cerevisiae S288C
Source: Saccharomyces Genome Database phenotype annotations

Import of proteins into mitochondria.

Genes whose perturbation gives this phenotype (2):
- TOM22 (Tom22p): unspecified, classical genetics, precursor transport across the mitochondrial outer membrane PMID:8557051
- TOM20 (TOM complex receptor protein TOM20): unspecified, classical genetics, precursor transport across the mitochondrial outer membrane PMID:8557051
